photoreceptor distal connecting cilium
Canis lupus familiaris, Gene Ontology annotations

The distal region of the photoreceptor connecting cilium is structurally unique to the photoreceptor and is maintained by retina-specific protein, SPATA7, and its interacting partners RPGR and RPGRIP1. It is essential for photoreceptor sensory cilium stability.

Identifier: GO:0120206
Parent terms: is a cellular anatomical structure; part of photoreceptor connecting cilium
Aspect: cellular component
Evidence codes: IBA biological aspect of ancestor; IEA electronic annotation

Genes annotated directly (3):
- NPHP4 (nephrocystin 4): located in, IEA
- RPGRIP1 (RPGR interacting protein 1): located in, IEA
- SPATA7 (spermatogenesis associated 7): is active in, IBA | located in, IEA
